Phenotype: slow extinction of fear memory
Species: Mus musculus
Database: Mouse Genome Informatics, Mammalian Phenotype annotations of single-gene genotypes
Description: impaired ability or inability to extinguish aversive memories associated with a traumatic incident
Identifier: MP:0012318
Parent terms: is a abnormal fear-related response

Genes whose perturbation gives this phenotype (3):
- Arid1b (AT-rich interaction domain 1B): Arid1b<em1Iha>/Arid1b<+> PMID:28867767
- Cdk5r1 (cyclin dependent kinase 5, regulatory subunit 1): Cdk5r1<tm2.1Lht>/Cdk5r1<tm2.1Lht> PMID:24725413
- Nr2f1 (nuclear receptor subfamily 2, group F, member 1): Nr2f1<tm1Mjts>/Nr2f1<+> PMID:31600777
